Gene list: core of P-DMH
Species: Mus musculus (genes given as human orthologs)
Database: Harmonizome dataset Allen Brain Atlas Adult Mouse Brain Tissue Gene Expression Profiles
Set type: tissue
Association: gene-tissue associations by differential expression of gene across tissues
Measurement: gene expression by in situ hybridization

High expression (988):
MARVELD3, ZP3, TMX1, NLGN2, SOX11, POU5F2, CDK5, OR56A3, HDAC2, NFRKB, RRM2B, HSPA13, CCDC78, TSPAN12, CSN2, RMDN1, DPH2, NAA20, FOXB1, KIF4A, ATG2B, PRSS33, SYCE1, ADAM7, MINDY4,
GTF3C2, RBM14, NR0B1, CLIP2, MAP3K19, ANKS6, MYCBPAP, GPR171, FHL1, SLC35E4, TTLL8, USP22, GZMK, KLHL10, MCFD2, CPA4, RAMP1, SPAG16, ALKBH4, ATP8A1, MED21, DUSP11, BUB3, C5, ZDBF2,
SAMSN1, RPN2, GART, TM2D3, ZMYM4, TRA2B, TRO, STRC, ZMYM3, GPC4, RBL1, NKTR, HFM1, GPLD1, BRWD1, PNMA3, ORMDL3, DYNC2H1, IL17F, DDOST, RAB2A, KIFAP3, GPR50, IL10RB, SETDB2,
FAM161A, IQCB1, SNAPC3, MEMO1, FZD5, HUWE1, TM7SF3, PRMT1, RS1, KDM5A, AK2, CUTC, OR5AR1, COL22A1, VWA3A, LIMK1, MSRB2, FGFR3, OS9, PUSL1, POLDIP3, SYT5, PRR14L, CD163, SWSAP1,
SARAF, CNR2, N4BP2, TIMP1, ADAMTS1, RAB5C, N4BP1, PSMB4, MS4A8, PPP1R14C, KLKB1, PLAGL1, PKP1, ZMYM5, ADAM29, GFRA3, RIOK3, TLR2, ADRA2A, CNGA4, ATIC, GALNS, RPL31, IGDCC3, MOB3A,
AGXT2, SOX2, GSTZ1, RCN1, ATOH1, ASB4, YME1L1, XRN1, TMEM67, RAB9B, GAL, MESD, SPATA24, TNFAIP3, NTPCR, HACD4, C2orf68, CCNC, SPTLC3, DCAF7, ACADVL, PGRMC1, NIPAL3, PRPSAP2, CHMP2A,
C11orf91, AHCY, DONSON, USP29, PRMT2, EIF4E, MRPS34, CCDC180, FRAT1, ANKUB1, LCA5, EIF4E3, C22orf23, FZD9, RCCD1, TSTD1, PCSK1, NR5A1, LONRF3, BSX, GNAI2, OR8H1, ALG5, SFXN1, QPCTL,
PXYLP1, HINT2, CYP21A2, LEPR, IST1, UCP1, TNFRSF19, MACROH2A1, RPL10, LY9, KCTD10, RPS12, ELP2, ODAD4, ITIH3, DNAJC16, SP4, SEC61A2, CCL24, ASTN1, MTHFD2L, CDX2, FEZF1, BRCA1, HUS1B,
CMIP, CGREF1, MAN2C1, DNAJC17, CYP2J2, SLC37A1, MTNAP1, RSPH3, MDH1B, GRN, DNAH7, SAMHD1, CDH2, RNASE13, FBXL19, ATE1, ESYT3, NYAP1, PMCH, CD8B, MAK, ZNF519, CEP128, KLK14, NAPEPLD,
MFSD2A, ARMCX1, MARCHF7, GET1, PSMB11, SWI5, ITGAM, MRGPRE, HPRT1, COX17, BCAS1, ABAT, AMY2B, DPT, TBPL2, KCNQ1, ZNF830, NPHP3, SNAPC1, HTRA2, ASCL2, RIC1, TEKT1, VIT, NMUR2,
FAM76B, GDPGP1, LRRC72, GGPS1, MOV10, XPO6, CCDC15, PTPRN, CLEC1B, SLC26A1, SLC7A1, SLC17A9, NLRC4, IKZF4, CDC14A, GPR45, DNAH1, BBS9, FBXO10, FSCN2, KANSL2, ZFR, C19orf38, DOHH, OVGP1,
EPB41L4B, C18ORF21, PDIA6, AKAP8L, GLYR1, SCRG1, CDHR2, C1orf146, NUP88, FOXJ1, REST, MYD88, SRFBP1, PKP3, DOK2, AMIGO3, TMEM212, BMP10, DLEC1, SLC35F5, SLC49A4, YDJC, GATC, SLC31A2, INHBE,
UMPS, ARMC12, STARD3NL, WDR44, HDC, WDR27, CROCC, KDELR2, DMTF1, EXOC3, IRF8, ZFP57, TENT5A, KRTCAP2, ZFYVE27, SRSF1, GSX1, EPCAM, ATP13A4, IP6K1, SDK1, RABL2A, SMARCA1, UCN3, CRB1,
SLC5A9, LY96, NUP205, DNAJC13, FXYD6, HYOU1, GDPD2, SRSF2, GALNT2, MICU2, FIS1, NXPE2, DNAJC11, TCF3, TMEM179, ZNF202, PLXNC1, SPMAP1, GRIK1, TMEM126A, TRIM56, SURF4, GPR19, FNDC9, ANKMY2,
ALDH4A1, CAMSAP1, VMO1, PODXL2, CD300LB, SLC1A4, ZCCHC18, RHBDD2, HERPUD1, CRELD2, CFAP44, SENP6, LOC728392, NOP58, CALCR, CST11, PCBD1, AAMP, SRCAP, IGSF8, FKBP15, MAGEL2, ASPM, DLK1, SCN9A,
GNB2, SDC2, SND1, CDK4, ZMIZ2, PPEF2, ASL, DNAAF19, EMP1, TRAPPC12, CARTPT, C1GALT1C1, LSAMP, RBSN, MBOAT7, TARBP2, PRKRIP1, KIAA0753, ZNF580, KCNE3, OBI1, POLE3, DYNLRB1, TMPO, TNRC6B,
LRRC36, F2RL2, KLHL36, AADAT, SLC13A5, ANKFN1, APEH, TMX4, TXNDC17, MCM3AP, NGB, LRIT2, BTF3L4, GALR1, CTXN2, TGFBR1, RBM5, EBPL, PAM, RP1L1, USP24, GGNBP2, BLTP1, PRSS37, CASP6,
RTL5, SSR1, PCDHA11, DNAH2, AP3D1, ZNF639, RERG, C10orf53, LYG2, GTF2I, BARHL2, BBS10, TP53, IL7, OAF, ECE2, CDH18, TMT1B, LHX9, REV3L, SCRIB, FBP2, ANXA10, VKORC1L1, PCDHA3,
SENP7, RPS3, ACOX1, COQ8B, CACNA2D1, SFRP5, TAF9B, DNAJB9, BAG2, CNN2, MARVELD1, HCRT, B4GALT4, LFNG, ZNF764, FAM20B, LRRK2, ISL1, FAH, CASKIN1, USP42, PTCHD1, HAUS6, MAP1S, TG,
CRLS1, PPP6C, TCEA2, NNAT, NDUFAF8, CRISP2, PEG10, PLA2G6, WDR6, LRRC46, PNLIP, PCYOX1, MAGEH1, CXCL10, DYTN, AKAP8, RPS8, RPS25, GARNL3, PEX12, TBC1D19, LGALS8, RPL30, CEBPA, DOCK7,
C1orf74, ETS2, TSGA13, TGDS, ACOT12, HAP1, PAOX, SHROOM1, GLP1R, SLC16A3, SAMD14, PLCD1, ADGRE5, GRHL2, PITHD1, LYPD6, GSTCD, DNAJC10, PDCL3, ILF3, ADAMTS12, CHID1, LY6H, FGF3, TTC12,
KRTAP13-2, HPDL, AGBL2, DDX39A, CALCRL, OGFOD1, MTERF3, TRMT2A, GPR35, STK33, TEDDM1, GTF2H2, BLK, ELF1, HSD11B1, CCDC82, MACO1, CCNYL1, GPM6A, HECTD4, NOVA1, LMBR1, DNAAF5, FAM161B, CLK1,
AMT, UHRF2, GABRQ, GPR101, GTSE1, TMEM175, PRPF6, NTSR2, ZNF25, GPX3, NUP210, RPS19, CASP4, MASP2, AIDA, TAC3, KANSL1L, LAMP3, BMP2, PIK3R4, YY1, PACS1, ODAD1, MAPK15, NENF,
BAHCC1, PPM1N, CLCA2, CST6, WDR33, FXR2, PSEN1, BAIAP3, CUL7, PSMC2, FAM227A, CDHR4, SERGEF, NR2E1, ZCWPW1, USP4, DNAL1, GASK1A, MRNIP, GHRHR, ESR1, DNAI4, BMAL2, EYA1, CPSF7,
STK25, BCL3, SSB, IL4, SPINDOC, RAC3, TAFAZZIN, OPN4, GATA5, RPGR, KRT80, KIAA1328, PPP1R18, CLPTM1L, PCSK1N, RIPK2, ZNF286A, PCBP4, ATG4A, ECI2, ZC3H8, OR5J2, SCG2, SPEF1, UGT2B10,
NRM, SLC5A3, TUB, ARHGAP27, NYNRIN, RING1, ATG16L2, PDILT, RPL15, MFAP5, ILK, SLC26A5, VSIR, UNC80, CUL4B, AMHR2, CD99L2, KLK12, TOR1A, C3orf52, FAAP100, CD300LD, ALDH16A1, SCNN1A, SPEM2,
ANKRD65, XBP1, HPX, TMEM87B, RNF128, GPR146, GCK, STX16, KMT5C, SSTR1, TTC8, CYYR1, ADCYAP1, CD38, WRNIP1, RPN1, GRM6, KLF15, GRTP1, CUL1, SYT10, COLEC10, HSPA5, PRPF3, NUB1,
PCDHA7, PACC1, AGRP, GPS1, ARTN, XIRP1, CREB3L2, ATF7, C5orf34, LTC4S, RRP7A, APOA5, ATP2C2, VIM, BIRC3, AURKC, MPI, LRRC45, KEAP1, ABCD1, B3GNT1, TMEM176B, TMTC4, PRRC2C, EMC6,
RNPC3, CISH, AS3MT, SPINT2, IL36A, F8, VWDE, CFAP54, TRAIP, POPDC1, MAOA, WIPI2, TNPO1, RIMKLB, ZNF43, NTAN1, RBM11, ERP29, PLXNA3, PLET1, IP6K2, DERA, CDC14B, WNT5A, COL6A6,
RRM1, SGPP1, PNMA5, CHSY1, FGF14, TGFB2, UFSP1, TAS2R40, BBX, CLIC5, IGSF1, EXOSC7, DTNA, RPS2, AKR7A2, GC, CSDE1, ELOF1, CBLN2, ZNF445, INAVA, OPRK1, QSOX2, TACR3, IFT27,
PCDHGC4, SLAMF1, WSB1, SYTL4, MGAM, ZBTB20, DAZAP2, PTGR2, IDS, MRPS31, SLIT2, PHKB, ZDHHC1, RNF121, GANAB, AGBL3, PHF1, INTS8, CAAP1, ARL16, TMED4, TSLIG2, DICER1, PRKACB, DRC1,
PHC1, RNF183, DTYMK, CGRRF1, EFCAB9, BLVRB, METTL25B, CAPN7, PLIN1, FUCA2, BLCAP, SPECC1L, TRMU, ANGEL1, GTF2H3, RUNX3, VAPB, MAN2B2, IFT81, PITPNM1, MPPED2, CEP170, ANKRD23, EPB41L4A, CDADC1,
IDH2, NCAM1, FKBP6, RNASE2, SULT2B1, KISS1, GDPD3, PGRMC2, DSC2, CPNE3, CST5, GKAP1, IFT38, SIGLECL1, DCTN4, TMEM106C, RAD51B, ATP13A5, SAV1, CARMIL3, MECP2, NKAIN2, SIRAL2, PRKD3, OMD,
TRPT1, NEU4, SSC5D, SEC61A1, ZNF280D, CTH, TMEM183A, SUPT6H, TRMT1, RNF135, COL9A2, DYNLT4, C16orf54, CHORDC1, MUC15, SERPINA10, RDH14, SGCZ, PRRT4, ARL4A, ANAPC4, STKLD1, NEMP2, SLC44A2, DCXR,
STX3, CENPK, NHLRC3, KLHL5, DDX39B, GCA, TEKT4, AP5B1, KCNG3, N4BP2L2, COPG1, RAB9A, POC1B, GOLGA5, KMT2E, RPS11, EXOSC10, FGF2, PLSCR3, CHST7, TYR, RAC2, PHF8, OXLD1, SREK1,
ZFP64, RPS27L, FGF20, ALOX15, OTP, GALR2, SKIDA1, NTRK2, PLIN2, ARHGAP4, QNG1, FNDC3B, GSTP1, XRN2, SLX9, OR14J1, ICA1L, ABHD8, NPVF, RPS6KA5, C10orf90, PTBP1, TDRD1, TM9SF4, PLK4,
PMVK, CHD1L, CD86, SEMA5A, IDH1, TP53RK, TMEM176A, ZCCHC12, CRTC3, RPL27A, CHEK2, MAD1L1, FAM193A, STK4, WDR1, CCNA2, IL27RA, TPH1, DNAH5, ACIN1, UFL1, AKAP7, MSLN, PBX1, ZNF691,
TUBG2, SETD5, PABPN1, HOXA3, NSUN3, GRP, SMPD1, MYOM3, OPRM1, BRMS1L, CAPSL, NDFIP1, TOMM20, NUDT13, SCRT2, CAPS2, CRHR2, DMBT1, PSMG1, C14orf180, ART5, ENTREP1, CAPN6, LBX1, SSU72,
PKD1L2, P2RX6, RALBP1, GPR17, CDH4, ZBTB14, LURAP1, TMPRSS11A, CYBB, ALDH3B1, SETD4, PCDHGA11, TOP2A, DCAF10, OSTC, CDC25A, UPF1, FGGY, SPDEF, ATAT1, GMPS, ALG6, STXBP2, RFC1, AFF4,
DYRK1B, IDO1, SAMD4B, RCL1, AATF, POU2F2, NXPH3, LHFPL2, PIGV, CNR1, HSPH1, POLA1, ANKRD6

Low expression (605):
OR6K2 PABPC1L CD40LG CHIT1 UBE2W ESCO2 KCNK6 SLC4A10 GINS3 TTC39B IRAK4 COQ3 FGFBP3 GBGT1 TRIML1 POLRMT LRRC8B CABCOCO1 SLC25A31 FGD4 TTC36 UBE2B GPR155 BAG5 ZWILCH
SPRY3 CDS1 FHDC1 TMEM230 CFAP70 KDM7A TCF20 REPS2 MS4A1 YIPF1 ATG4C MOB3C ANKMY1 TBR1 MRPL55 CCDC166 ABHD6 GORAB KCNA6 DPH1 USF3 NDST3 FZD1 UBE2D1 TBXA2R
TUFT1 SCN1B CPAP GCM1 P3H2 STK10 TGS1 AOC3 WDR76 ADARB1 PLEKHD1 SSUH2 ARB2A DHX38 TFIP11 BCAS2 KCNG1 CACNB4 MYO5C SNX7 LRRC39 SLC37A4 RECQL C1QTNF5 KRT35
RAB33B ADGRF3 UNC50 PKIB GPR63 SEH1L MZB1 DCP2 PRKD2 TAOK3 PTCD3 IFI16 GPR150 PLS1 MARK2 PLEKHO1 CRLF1 UBE2G1 PPP3CC ESF1 G0S2 OVOS2P AADACL4 GPBAR1 HOXD12
GLCCI1 SUCNR1 LTB MKNK2 PXMP4 GRXCR1 ANKRD53 SF3B5 HEPACAM2 HOATZ FURIN NFATC4 MRPL46 KLHL38 TMEM106A UBQLN3 TXNDC8 PSD4 TTLL11 GPR160 ALOXE3 DNAJC28 ADRA1D ZNF174 NHP2
PLPP6 GGH LOC100129520 SSTR4 VGLL3 ZBTB45 PYROXD1 POLR3G CD53 MYF5 INIP COL5A1 IRAK1BP1 ABCD2 RRP1B APOB TTC28 GRIN1 AK7 UPK2 EIF1AX PAQR3 TASL TAS2R4 B4GALNT3
DNAI1 MVP CYP1A2 SLC51B RNF4 SORT1 CKMT2 PKD1L3 ATP2A2 ACBD6 C1orf210 PACRG TMED7 CORO1B FNDC4 SYCN AMTN KLK8 ZNF804A DDX28 FLT4 CBY2 PANK1 RBM20 SLC25A5
ITGA9 KCNN3 CCDC102A KLC3 DMAC1 ENTPD7 H2BC7 KCNG4 SMIM1 ATF6 SYTL1 C5AR2 HAL EHD1 ADAM23 TAS2R14 SGMS2 LPIN3 VTI1A RAPGEF3 CKM TAS2R38 ENTR1 CCDC85B SPTY2D1
TEPSIN RGS7BP PRAM1 ATXN7L3 ARAP3 MAGEA10 ATP2B2 RFT1 LRRIQ3 SNAP23 PRR16 ZNF707 TMEM185A ARC FDXACB1 EFCAB11 RBAK SLC50A1 SUGCT GPATCH8 HOXD3 SEC14L4 SLC13A4 SLC28A1 AIFM1
CCDC134 PC XYLB TLN2 MFAP1 NOX3 NOL8 DEPDC1B MYLK4 ROBO4 SLC36A3 RAP1GDS1 MAP1A NOBOX PTPRE TPPP2 KIF20A KLHL27 MAST4 BRCC3 LRRC56 MYBL2 MINDY3 HOXD1 SPPL2C
GPAT2 EXOC3L1 ORAI2 KCTD17 LGI2 JMJD4 FABP6 RXFP4 ZYX CTNNA2 C17orf67 SOAT1 EPOP MUC5B RBM28 S1PR4 LYSMD1 FBXL20 ARHGEF19 SLC26A9 TC2N KCNC3 CTR9 ARL4D REEP1
GAPDHS OPA3 CYP2U1 ARHGEF2 CAND1 PKN3 LPCAT4 AMDHD1 TGM1 ANKRD12 SLC25A3 CCDC174 ST8SIA5 RAB37 PTN TAF1C OTUD7B LYST PEBP1 EXOC2 VWA5B1 GPR132 ZNF583 SDHAF2 RNF220
IMP3 CLMB SMOC2 NMUR1 TTC9 BTBD10 ANKRD40 ADGRG2 C2orf76 CCDC169-SOHLH2 RIN3 HOXB9 CCDC191 ITPKC PLEKHG4 RIMKLA POP5 SAP30L CYP2R1 ABLIM1 ADAP1 MAN1C1 TPGS1 EPHA2 HECTD1
SNTB2 TUSC1 NFAT5 TMEM170A CDK6 LIN54 GAPDH DCUN1D3 TEX55 ZFYVE9 RNF19A IL9R NDUFV1 CLGN IFT122 CHDH LSM14B MYRFL ITPKA CCR1 AREL1 BAX ACSM5 FCER1A ASIC4
PURB SARM1 MCU TRIM60 MROH6 TMCO5A INPP5J IER5 GCDH ICAM4 DIAPH1 TFEB SLC25A53 BIN1 SUN2 ADAD1 GIT1 EID2 IFT70B THNSL1 SRARP ACTA1 TCEANC2 CALHM6 ANKLE1
ZAR1 MTMR2 NDUFAF4 THEM6 CNIH4 RASA3 IFT20 GNAL CAPN1 CPLX1 ENO3 PSCA ITGB4 MAS1 SGTB CDC42BPA TPRKB HS6ST1 MANBAL ZNF317 DLG3 ECM2 MRGPRX1 NR6A1 LAMC3
KLHL28 SHPK ZRANB3 C6orf120 GRM4 PGP FBXO2 LZTS2 TP53INP2 KCNS2 ERF ZNF469 ACVR1 POLR1B COL18A1 EDEM2 FAM163B SKP2 TMTC2 ABO FCGR1A ZFAND1 C2CD4C TECRL UPP1
PALS2 SIGLEC8 KRT15 GATA6 AHDC1 DMRT2 CLDN23 FOXI2 OSTF1 BRAF RTF2 KCNAB3 NUDT12 GIMAP1-GIMAP5 NUDT17 TAX1BP3 PRKCD DPY19L1 PIGA NDUFB3 PKP4 RHBDD3 RASSF5 TGFBR3 LCN10
MECOM ATP5MJ CACTIN MYO18A UBALD2 RNF103 ANKIB1 CERK CELA2A ANGPTL2 PPARGC1B CAVIN3 PFN3 KLHL6 KIF27 FUT2 CAP2 GPD1 HEATR3 PIN1 MAP1LC3A TMEM52B VSX1 PRCC PPP1R14D
TRAF2 EIF4G1 PPA1 CD7 NCBP1 MAD2L2 ANKRD13C PDGFB KLK7 KHDRBS3 CDYL CFAP53 FAM47A ADCK2 HMGCR NPM2 THAP11 LIPN DHDH E2F4 LRRC20 NPR3 FBXW7 PAX1 EPS15
METTL5 SCO1 SPATA25 MAP3K13 SLC24A2 PLAA UBA1 WRN APOBEC2 ICA1 ASAP2 RASEF TRADD ZNF212 RAPGEF2 WWC2 SACK1A VCPIP1 SLC9A1 SPIRE2 FBXO31 H3C15 GPATCH1 PPHLN1 PARD6A
DPP9 LOC646862 FBXW9 RNF157 MYOC GXYLT2 PAQR5 FMC1 FGF18 SEPTIN2 ROBO2 TK1 EIF5B RPF1 MRE11 NLRP4 HOXB5 IGFBP6 CDC42BPB MFAP4 IMPA1 CXXC5 TRNAU1AP CERCAM C8B
ALG1 RTN4RL2 GPR158 TNNC1 CDK5RAP2 NQO1 DPP7 OXR1 TMEM88 ATP6V0D2 PPIB TLK1 LIPM HDLBP PPIG CITED2 STAP1 TLR5 TMEM139 ADCY9 SURF2 WDR89 TRIM38 POFUT1 SYNJ2
OAZ2 PABPC1 CACNG3 KRT222 MCHR1 PDZD8 NPHP4 OSBPL2 SYNGR4 BOLA3 ETV1 RIPK1 HMGCL B2M PRSS35 CYP4A22 NANOS2 RASGEF1B LOC390937 SMAD3 HAUS3 CDV3 RANBP17 WDR36 EVC2
ANAPC11 PRRG4 FRS2 PLSCR5 TOP1
